microRNA set: ZNF33A
Species: Homo sapiens
Database: miEAA, NPInter mature

microRNAs (6):
- hsa-miR-3125
- hsa-miR-573
- hsa-miR-615-3p
- hsa-miR-634
- hsa-miR-656-3p
- hsa-miR-877-3p
